Organism: Mus musculus
Source: Alliance of Genome Resources disease annotations
Evidence codes: IEA electronic annotation

Associated genes (1):
- Lamb1 (laminin B1): implicated via orthology, IEA based on LAMB1 (Hsa)

Disease: leukoencephalopathy with variable cortical brain malformations and/or hydrocephalus
A lissencephaly characterized by hydrocephalus, seizures, severely delayed psychomotor development, and cobblestone changes in the cortex, more severe in the posterior region, and subcortical band heterotopia that has material basis in homozygous or compound heterozygous mutation in the LAMB1 gene on chromosome 7q31.1.
Identifier: DOID:0112230
Synonyms: COBBLESTONE LISSENCEPHALY WITHOUT MUSCULAR OR OCULAR INVOLVEMENT; LAMB1-related condition; LIS5; lissencephaly 5
Parent terms: is a lissencephaly; is a autosomal recessive disease
